Roifman Syndrome
Rattus norvegicus, Rat Genome Database disease ontology annotations

Identifier: DOID:9002458
Synonyms: RFMN; Spondyloepiphseal dysplasia, retinal dystrophy, and antibody deficiency; SPONDYLOEPIPHYSEAL DYSPLASIA, RETINAL DYSTROPHY, AND ANTIBODY DEFICIENCY
Parent terms: is a cardiomyopathy; is a syndrome; is a osteochondrodysplasia; is a retinal disease; is a primary immunodeficiency disease; is a X-Linked Intellectual Developmental Disorders
Evidence codes: ISO sequence orthology

Genes annotated directly (1):
- Fancm (FA complementation group M): ISO from ClinVar PMID:25741868
